# ING1 (inhibitor of growth family member 1)

Organism: Homo sapiens
Source: TFLink, small-scale evidence

Targets (7):
- AFP (alpha fetoprotein): inferred by curator [TRRUST]; PMID 14522900, 29087512
- FAT1 (FAT atypical cadherin 1): inferred by curator [TRRUST]; PMID 29087512, 15743678
- TP53 (tumor protein p53): inferred by curator [TRRUST]; PMID 16325212, 29087512, 15662138
- PCNA (proliferating cell nuclear antigen): inferred by curator [TRRUST]; PMID 18691180, 29087512
- BAX (BCL2 associated X, apoptosis regulator): inferred by curator [TRRUST]; PMID 16325212, 29087512, 15662138
- CASP3 (caspase 3): inferred by curator [TRRUST]; PMID 29087512, 15662138
- CDKN1A (cyclin dependent kinase inhibitor 1A): inferred by curator [TRRUST]; PMID 14522900, 29087512, 16325212
